Curated Gene Ontology annotations of one organism
Evidence codes: EXP inferred from experiment; IDA direct assay; IEP expression pattern; IMP mutant phenotype; IPI physical interaction; ISS sequence or structural similarity; NAS non-traceable author statement

3,4-dihydroxyphthalate decarboxylase activity (molecular function, GO:0047556)
- padC1 (3,4-dihydroxyphthalate decarboxylase): enables, ISS

3-oxo-5-alpha-steroid 4-dehydrogenase activity (molecular function, GO:0003865)
- RHA1_ro05698 (3-oxo-5-alpha-steroid 4-dehydrogenase): enables, EXP PMID:22833669; enables, EXP PMID:22102045

DNA binding (molecular function, GO:0003677)
- kstR2 (HTH-type transcriptional repressor KstR2): enables, ISS

L-phenylalanine dehydrogenase (NAD+) activity (molecular function, GO:0050175)
- RHA1_ro01628 (Phenylalanine dehydrogenase): enables, IDA PMID:31478186

L-tryptophan 2,3-dioxygenase activity (molecular function, GO:0004833)
- kynA (Tryptophan 2,3-dioxygenase): enables, ISS

NAD binding (molecular function, GO:0051287)
- tsdB (Probable NADH-specific resorcinol 4-hydroxylase): enables, IDA PMID:26319878

biphenyl 2,3-dioxygenase activity (molecular function, GO:0018687)
- bphA2 (Biphenyl 2,3-dioxygenase subunit beta): enables, EXP PMID:17420585
- bphA1 (Biphenyl 2,3-dioxygenase subunit alpha): enables, EXP PMID:17420585

cholate-CoA ligase activity (molecular function, GO:0047747)
- casG (Steroid-24-oyl-CoA synthetase): enables, EXP PMID:24244004; enables, EXP PMID:23024343

cholest-4-en-3-one 26-monooxygenase activity (molecular function, GO:0036199)
- cyp125 (Steroid C26-monooxygenase): enables, ISS

ferredoxin-NAD+ reductase activity (molecular function, GO:0008860)
- bphA4 (Biphenyl 2,3-dioxygenase, ferredoxin reductase component): enables, NAS PMID:17420585

heme binding (molecular function, GO:0020037)
- kynA: enables, ISS

oxidoreductase activity, acting on single donors with incorporation of molecular oxygen, incorporation of two atoms of oxygen (molecular function, GO:0016702)
- hsaC (Iron-dependent extradiol dioxygenase): enables, IDA PMID:17264217

protein binding (molecular function, GO:0005515)
- bphA2: enables, IPI with UniProtKB:Q53122 PMID:15342255
- bphA1: enables, IPI with UniProtKB:Q53123 PMID:15342255

benzoate catabolic process (biological process, GO:0043639)
- benA (Rieske domain-containing protein): involved in, IMP PMID:11673430

regulation of DNA-templated transcription (biological process, GO:0006355)
- kstR (HTH-type transcriptional repressor KstR): involved in, ISS
- kstR2: involved in, ISS

resorcinol metabolic process (biological process, GO:0019505)
- tsdB: involved in, IDA PMID:26319878

response to cholesterol (biological process, GO:0070723)
- hsaC: involved in, IEP PMID:17264217

Organism: Rhodococcus jostii RHA1
